Set: DNA catabolic process
Species: Homo sapiens
Database: Harmonizome dataset GO Biological Process Annotations 2023
Description: The cellular DNA metabolic process resulting in the breakdown of DNA, deoxyribonucleic acid, one of the two main types of nucleic acid, consisting of a long unbranched macromolecule formed from one or two strands of linked deoxyribonucleotides, the 3'-phosphate group of each constituent deoxyribonucleotide being joined in 3',5'-phosphodiester linkage to the 5'-hydroxyl group of the deoxyribose moiety of the next one. (Gene Ontology, GO_0006308)
Link: http://amigo.geneontology.org/amigo/term/GO_0006308
Set type: biological process
Association: gene-biological process associations from curated gene annotations
Measurement: association by literature curation

Genes (20):
CECR2 ENDOG DICER1 DNASE1L2 DFFB SETMAR DNASE1 DNASE1L3 TREX2 DNASE1L1 MUS81 FBH1 FOXL2 DNASE2B TREX1 EXOG APEX1 DNASE2 REXO4 ISG20
